Organism: Homo sapiens
Source: Rat Genome Database disease ontology annotations
Evidence codes: ISO sequence orthology

Genes annotated directly (1):
- NGF (nerve growth factor): ISO PMID:23288991

Further genes annotated to more specific terms (208):
RBP4, DLL4, POT1, VEGFB, ADAMTS9-AS2, NR3C1, MIR17, AQP4, TIMM44, KIF11, CCR5, CORO1C, RHO, HRAS, NPR3, IREB2, NPPA, F2, ZNF408, ACE, CD59, CDKAL1, SLIT2, NOS1, BCOR,
COL4A4, MMP2, NFE2L2, SOD1, TGFBR2, PPARGC1A, MIR320B1, AGT, GH1, CYBA, FLT1, MIR15A, PRSS23, PON1, CX3CR1, ACE2, GSTT1, GC, PIK3CG, COL6A3, ACP1, LRRC32, MIR93, CTNNB1, CASP9,
SIRT1, GGT1, NRP1, NGB, STRA6, SRSF6, VCAM1, HFE, ENG, UTS2, MTHFR, ENPP2, WFS1, SOD3, NOS3, KCNJ10, FUCA1, TLR4, STN1, APOE, ADM, CAPSL, MYSM1, PTGER4, ADRB3,
LRP5, ITGA2, IGFBP7, ITGA4, ICAM1, IL1B, THBS1, APOC3, ELOVL4, F5, CTNNA1, AQP1, ATG7, OCLN, PTEN, FGF2, HMOX1, GAD2, TSPAN12, IL10, HLA-B, INS, MIR23A, SERPINE1, BECN1,
GLO1, AOC3, ANG, CYP4V2, HLA-DQB1, CFH, THY1, ADIPOQ, KEAP1, SERPINA4, RCBTB1, IL6R, EPO, ELN, AGTR1, PTPN1, F3, HES1, COL5A2, CTC1, CD34, SGF29, PF4, MIR29A, MIR320A,
TNF, BDNF, EP300, PPARG, HIF1A, AKR1B1, CALD1, FZD4, EGFR, AKT1, RETN, MIR499A, MIR423, KDM1A, NDP, IL18, CALU, MIR21, AGER, PGF, ANGPT1, GLUL, CLU, JAG1, HLA-DRB1,
CCN1, LTA, A2M, ROBO1, ABCA4, NUTF2, VWF, IGF1, MFN2, PLK4, F7, MMP9, XRCC1, CRP, PDGFRB, IL1A, CAT, APOA4, VTN, VEGFA, KDR, ITGB3, INSR, IGF1R, ITGAM,
MIR126, HGF, SERPINF1, MESP1, BDKRB1, IL6, VPS26A, PROC, CXCL12, HEY2, CXCL10, LPA, BAP1, CCL2, CCL5, CFB, EDN1, F13A1, APOB, CASP3, VDR, APOH, GSTM1, CCN2, PDGFB,
CLDN1, ANGPT2, CRB1, GAPDH, NOTCH1, MAP3K8, CDH5, H19

Disease: retinal vascular disease
Identifier: DOID:2462
Synonyms: retina circulation disorder
Parent terms: is a vascular disease; is a retinal disease
Child terms with annotated genes: exudative vitreoretinopathy (12); retinal vasculitis (7); retinal ischemia (8); retinal vascular occlusion (23); retinal telangiectasia (10); diabetic retinopathy (174); Retinal Arterial Macroaneurysm (1)
